# mmu-miR-151-3p

Organism: Mus musculus
Source: Enrichr library TargetScan microRNA 2017
Set type: predicted targets of a microRNA
Resource: http://www.targetscan.org/

Genes (1504):
Elmod2, Best3, Robo1, Dctd, Myocd, Yeats4, Tada2a, Stxbp1, Rad18, Atp6v1e2, Denr, Tchp, Map1b, Tbc1d12, Pcdha1, Spaca4, Tgoln2, Eif2ak3, Bnc2, Casz1, Rab3gap2, Drp2, Slc39a10, C2ORF88, Mlec,
N4bp2l1, Gpr55, PCDH11Y, Pcdha11, N4bp3, Bcl2, Syn2, Auts2, Ylpm1, APCDD1L, Ror1, Rora, Ccdc50, Pogk, Eif4g2, Rassf5, Mfn2, UGT1A4, Scube2, Bag3, Xkr8, Adrb2, Atrnl1, Fmn1, Ica1, Cramp1,
Tgif1, Igf1r, Epas1, Hlf, Rai1, Zkscan5, Cyb561a3, Trim9, Sp3, Acbd5, Sox10, Sfxn4, Brd2, Rps6ka3, Slamf7, Lman1, Aar2, Ago2, Sowahd, Pdik1l, Ptch1, Cab39, Asxl3, Csrnp2, Cbx5, Kmt5b,
2900026A02Rik, C11ORF45, Naa25, Lrrtm2, Smoc1, Simc1, Tmem237, Sltm, Acvr1b, Pyroxd1, Dgkg, Srsf12, Foxp4, Ralgps2, Cep95, Psmc2, Gatad2a, Fgl2, Tpd52, Lin54, Phactr3, Socs2, Bccip, Mxd3, Sgo1,
Nrgn, Adipoq, Shroom4, Nebl, Ppwd1, Cyb561d1, Ldb3, Fam120c, Ppt1, Gzf1, Pfas, Bdkrb2, Rgs5, Fbxl17, Masp1, Kcnq5, Dnmbp, Ccnjl, Ggn, ZFY, Scoc, Adamts15, LTO1, Prkch, Cd59a,
Pcdha4, Rmnd5a, Spink5, Ms4a2, Pcmtd1, Slc6a14, Spata18, Ugt1a6a, Ago1, Ints6, Tnc, Fbxo28, Nek9, Kcnk15, Nsmf, Plekhm3, Sack1a, Efcab3, Pde4d, Rhag, Adamts5, Bpnt2, Psme3, Tmed7, Ugt1a1,
Unc5c, Glcci1, Tusc1, Brd4, Lcor, Cux1, Tmem135, Zxdc, Pfn2, Gpbp1, Arhgap21, C10ORF10, Neto1, Tub, Anxa1, Mchr1, Ces4a, Tmem140, Pxmp2, Slc38a2, Ankrd28, Vps53, Ush2a, Hemk1, Cyp4v3,
Ccdc149, Nudt16, Zbtb33, Aqp4, Kcna3, C2cd4a, Zfp322a, CNTNAP3B, Trim67, Oas2, Brinp3, Cep85l, Zfp879, Fkbp4, Npy2r, Spata6, Atp11b, Irf4, Serpinb7, Kcnk1, Atxn1, Notch2, Snx27, Pcdha8, Cpeb4,
KIAA0930, Tenm2, Ppp4r4, Rbm39, Plxna4, 1700024G13Rik, Stx17, Idh1, Tmem170b, Ntsr2, Trp53inp1, Usp46, Ccdc27, Tmem185a, Slc1a4, Pfkfb2, Atp8a1, Sos1, Gpm6b, Tpp1, Fam216b, Ankrd52, Tent5d, Casr, Ttc7b,
Dapp1, Crhr1, Spag9, Lrp3, Tomm5, Zbtb42, Sestd1, Usp53, Nell2, Rbm27, Bhlhe41, Ankrd2, Sema6a, Trappc3l, Arhgap28, Per1, Smoc2, Opcml, Meioc, Kdm5a, Cript, Sp8, Zfp281, Adgrf3, C6ORF106,
Sim1, Pcsk1, Pabpc4l, Irgq, Napepld, Synpo, Mctp2, Rubcn, Fxr1, Mtfr1, C11ORF96, PLAC4, Fbxw11, Ino80d, Pde1a, C1ORF21, Akirin1, Zdhhc23, Tmem64, Rbbp4, Tgfbr1, Gnai2, Pabir2, Mecp2, Pdzd2,
Pgm2, Snx4, Wars2, Fzd3, Samd9l, Stat5a, Slc38a10, C15ORF62, Cpeb2, Inpp5a, Pou6f1, Acadl, Atp2a2, Pex3, P2ry1, Col5a2, Zdhhc15, Asic5, Mbp, Cbfa2t2, Ncoa3, Lox, Acss3, Clasp2, Gabrb3,
Chic1, Rab3b, Glg1, Pfkfb3, Inpp4a, Xpo5, Zfp46, Tanc2, Itga2, Pdgfd, Asb11, Grik3, Kcnh1, Ccdc97, Purb, Dcp2, Dnajc13, Gask1b, B4galt2, Pelo, Iqsec1, Lrp8, Ccdc122, Cyth1, Grhl1,
Ace2, Hmox2, Poli, Fastkd2, Col11a2, Tmem183a, Cenpe, Prrg4, Lgsn, D5Ertd579e, NT5C1B-RDH14, Pakap, Synj2bp, Klhdc1, Ocrl, Ptpn5, Elmo1, Cntnap2, Dtwd2, Tmem62, Ppm1a, Perp, Vip, Pdk3, St18,
Nrip1, Morf4l2, Sec16b, Adamts3, TP63, Fut4, Nipa1, Wasf3, CCL13, Arhgef9, Csnk1g1, Zfp74, Bcdin3d, St8sia2, Rhoq, Mutyh, Erbb4, Snx19, Setd7, Pabpc1l2b, Sc5d, Lnx1, Ahcyl2, Gpr85, C2ORF68,
Pcdh11x, Pdzrn3, Mms22l, Ttc21a, Mier3, Nfasc, Slc9a5, Ube2f, Slco2a1, Wipf1, C1ORF198, Ubn2, Mkrn1, Cdc42bpa, Cd38, Canx, Parm1, Sphk2, Kank4, Pnrc1, Enpp1, Megf9, Gabra3, Zcchc24, Klrg1,
Colgalt1, Lrrc49, Fgf1, Chl1, Bmpr2, Srd5a3, Dzip1, Mbnl2, Golga3, Abca1, Lzts1, Exoc2, Onecut2, Taf1, Nrcam, Sike1, Tab3, Slfn5, Sema4f, Rab2a, Kcns1, Ube2r2, Eid2b, Kcnj14, KIAA0895,
Cdhr1, Tppp, L3hypdh, Zfp704, Rps6ka5, Gan, Rasl12, Pcdhb14, Arhgap20, Pgc, Klhl10, Topors, Cdr2l, Pip4k2a, Kpna6, Plec, Otx1, Trp73, Nfatc2ip, Rab11fip2, Zc3h13, Entpd1, Rhbdd1, Ret, Mpzl1,
Rnf111, Plekhf2, Emcn, Hipk3, Grm3, Fbn2, Ugt1a10, Cyb5rl, Atad2b, Lrrc58, Trdn, Col5a1, Vwa5a, Ube2n, Crtc1, Pla2g4e, Ppp1r9a, Mpped2, Sec24a, Olig2, 4833439L19Rik, Kcne1, Cbll1, Anks1b, Synrg,
Slc22a15, Dcaf10, Adar, Aif1l, Ndufaf6, Gdap1, Ttbk1, Osbpl3, Sf3b3, Efhc1, Ptgr2, Gch1, Stom, Dbx2, Stx6, Cox15, Alox15, ZNF362, Nfia, Hoxb13, ZNF660, Grsf1, Cxcl1, Mllt3, SLC35E2B,
Tnik, C1ORF226, Sema4a, Cul5, Adamts6, Nipbl, Ift43, Actg1, Zfand5, Yod1, Tcf7, Wdr26, Plcl1, Sowaha, Nav3, Txnrd3, Myt1, E2f3, Tafa4, Hdx, Dnajc15, Cnp, Hdlbp, Grem2, Senp8,
Hic2, Fbrsl1, Arhgef28, Klk13, Xkr4, Fzd4, Dennd4c, Lgalsl, Slc46a1, Fmnl3, Il22ra2, Kcnmb4, Stmn2, Fam43b, Gtf3c3, Prkaa2, Vapa, Chrna4, Prkcsh, LINC00598, Dhrs3, Paip2, Isoc1, Rptn, Slc2a13,
Nrxn3, Cnnm1, Ttc14, Elf4, Xrn2, Fancf, Ltn1, Rimkla, Stk32c, Zfpm2, Pgr, Gp9, Ythdf3, Csmd1, Seh1l, Kcnj2, Ambn, Naaladl2, Gabrr1, Htt, Trak1, Pbx1, Igdcc4, Gid4, Irak3,
Apba1, Tfcp2l1, Taf8, Foxj3, Tsfm, Baz1b, Phf8, Rapgef1, Lynx1, Snx31, Itpr2, Calu, Cyp7b1, Esyt2, Zfp667, Nphp1, Septin3, Gnb4, Scn2a, Kdm1b, Tent2, Sorcs1, Phip, Cep57, Lsmem2,
Gabrb2, Serpinb13, Dyrk2, Adra1d, Dcaf17, Ubxn7, Chordc1, Slc38a3, Dpysl5, Plag1, Lrrc19, Dido1, C19ORF12, Plcxd3, Nme4, Vps26c, Slc35d3, Yes1, L3mbtl1, Thap2, Terf1, Cfap184, St8sia3, Ttpal, Gpr180,
Arhgef3, Podxl, Fkrp, Caln1, Srcin1, Spp1, Chml, Ankrd22, Mtg1, Aph1b, Tmem38a, Nedd9, Tmtc1, Twsg1, Ccdc3, Rasal2, Ovol1, Scn1a, Synm, Mapk4, Mgat3, Asap3, Fut9, Wipi2, Dnaja4,
Cd226, Ralgapa2, Pofut1, Smg6, ZNF831, Lrrtm3, C8ORF44, Gbp7, Tigd3, Zfp706, Bmp6, Rprd2, Sh3rf3, Usp12, Mapre2, Arl15, Nalf1, Lpin2, Cxcr2, Mindy2, Arl14ep, Gdap2, Ptprb, Ppie, Ankfy1,
Rab2b, OR10J1, Slco3a1, Dhdds, Tmem167, Galp, Rgr, Gcsam, Zfp654, Plekha2, Dennd2c, St6gal2, Nos3, Ern2, Ugt1a7c, Klhl5, Kcna1, Rnf39, Id3, Nipal2, Klhl42, Bcl2l2, Kmt5a, Lpar4, Ralgapa1,
Grhl2, Clic4, Zc4h2, Clpb, Map7d2, Naaa, Mest, Rad51ap1, Mpp3, Dgki, Cdc14b, Tbx2, Krt74, Abca5, Impa1, Bclaf3, Il11, Nars2, Mrtfb, Ubr7, Atp13a3, Mycbp2, Slc38a7, Upp2, Naa15,
Hoga1, Syt2, Cdk5r1, Snap29, UGT1A3, Plekhg2, Atrx, Cntn3, Rsrc1, Etnk1, Jade3, Evi2a, Gucy1b1, Mtmr9, Rac1, Irf1, Ncapg, Cops2, Dazap2, Smarcad1, Slc31a1, Rab27b, Fyb1, Ccdc191, Tk2,
Igf1, Zfyve16, Smad1, Lpgat1, Eif3a, Cdcp1, Atxn3, Kbtbd6, Dctn2, Dab2ip, Spon1, Trmt9b, Plekhg5, Dsp, Il6st, Pitpna, Lcmt2, Lrrc2, Cdk12, Kitl, Btbd7, Zic3, Golga1, Dclre1c, Tmem164,
Qki, Ugt8a, Cldn18, Atg5, Mtr, Zfp326, Ccny, Vcl, Hsd11b1, Pygo2, Dele1, Ap1s3, Espnl, Tnks, Eif2a, Cdh13, Prg4, Tbc1d8b, Hes2, Grpel1, Stn1, Tmem263, Naaladl1, Ugp2, Slc1a3,
Ptpdc1, Slc35g2, Zfx, C2cd5, Or6a2, Nfatc4, Fgb, Fgfr1op2, Mtss1, Mapk1ip1l, St8sia4, Ube2l6, Prss23, Nptxr, Mmp20, Gfpt1, Zfp775, Septin7, Ift80, Phf14, Faxc, Ago3, Ppp1r16b, Rps6ka1, Top1,
Crk, Bcat1, Rad51d, Tiparp, Ugt1a8, Hpcal4, Kras, Syt14, Zmat3, Pgf, Ptgfr, Eef1e1, Zcchc12, Atp1a2, Kalrn, Pafah1b1, Tenm1, Creb5, Celf6, Krtap5-5, Bend6, Gpatch8, Irak1, Hif1a, Ackr4, Sox11,
Ccdc40, Epg5, Rffl, Arhgap23, Serpina5, Fa2h, Sipa1l2, C6ORF47, Paqr3, Med23, Cplx3, Dmxl1, Scn9a, S2bpcox16, Fbxo48, Cyld, Cep135, Bltp3a, Api5, Rab6b, Sox1, Ocln, Vps37a, Ankrd17, Acsl6,
Il1rap, Steap2, Rdh10, Cpox, Nccrp1, Kcnq3, Ptpn14, C15ORF48, Slc25a36, Gja3, Tmtc2, Ep300, Prnd, Setx, Cacnb4, Lancl1, Dpp8, CTAGE1, Mog, Dkk1, Slc16a9, Esr1, Pds5b, Sf3a1, Glyctk,
Neurog1, Clk1, Pnma1, Ranbp17, Kif14, Myd88, Pcdh8, Fbxo32, Vsx2, Chmp2b, Ppp2r2a, Abhd10, Lrp2bp, Dsg1a, Insr, Nrp1, Hspb8, C3ORF62, Bmf, Lck, C3ORF58, Fbxl20, Zc3h12b, Kdg4, Slamf6,
Nudt19, Gpnmb, Kcnj13, UTP14C, Fam53b, Pex2, Vmac, Mdm4, Ing1, Dnal1, Enpp6, Prpf40b, Crebzf, Fosb, Osbpl2, Pou2f1, Sptbn1, Tgfa, Adgrg6, Pde4b, St6gal1, Mcur1, Mmut, Tor1aip2, Lyrm2,
Sec62, Gclm, Dennd5a, Cep41, Hpse2, Vamp4, Sec31b, Trhde, Txnl4b, Zbtb10, Tead1, Wfdc9, Uba6, Commd9, Add1, Yaf2, Clu, Lep, Rab22a, Sema5a, Stk38l, Ppcdc, Emp2, Rbm46, Ptprt,
Sfxn1, Prkar1a, Uaca, Wbp1l, Zbtb44, Efcab14, Zbtb49, Maf, Selenoi, Ugt1a9, Gcnt2, Adat2, Coro1c, Serpine1, Cyria, Rybp, Stc1, Ola1, Zfp263, Clcn5, Acer3, Ccr9, Zfp148, Pdpr, Mbtd1,
Smarcc1, Chst11, Atrn, Zeb2, Pgap1, Traf3ip2, Map4k4, Rcor1, Pard3, Ccdc82, Ppp1r3b, Nub1, Stk40, Pcdh15, C17ORF75, Zfp697, Lcp2, Prl, Scn5a, Scn3b, Zfand1, Repin1, Slc18a3, Rhobtb2, Mon2,
Btbd1, Rorb, Il24, Ptger4, Efnb2, Amd1, Akap6, Vgll3, Gprin3, Ppp6c, Erlin1, Adra2b, Tmem14a, Rc3h1, Smim14, Senp1, Fmr1, Tshz2, Amigo3, Wwox, Tet3, Rufy3, Cd44, Slc6a6, Cyth3,
Trappc8, Alg9, S100pbp, Nav1, Smad2, Serp1, Desi2, Thumpd2, Acap2, Oprm1, Cln5, Lhfpl1, Nme7, Fgf2, Il17rd, C9ORF66, Map2k1, Casd1, Calcr, Bcl11b, Pcdha10, Plekhb2, Hs6st1, Ska3, C21ORF91,
KIAA1147, Trp53inp2, Tcaf1, Ank1, C11ORF49, Elp3, Stx16, Ica1l, CYP2C8, Slc25a32, Sufu, Snap91, Gk5, Celf1, Lrrc15, Pcbp3, Mgat2, Abr, Sdc1, Arhgap32, Tut7, Ptger3, Ezr, Impa2, Ptprd,
Tmtc3, ZNF397, Zfp689, ZNF275, ZNF780B, Acvr2a, Cbx3, KIF4A, Spock1, Asf1b, Ppp1r11, Efnb1, Brd3, Gria1, Sox12, Tet2, Cxcl14, Pitpnm3, Socs5, Tsga10, Fdx1, Emb, Setbp1, Shroom3, Sec14l5,
Tnfaip8l3, Pi15, Hagh, Mix23, Crebrf, Slc13a1, Mboat2, Erc2, Elavl1, Stk17b, Chd9, Rap2b, Uchl5, Nos1ap, Tpx2, Tfe3, Papolg, Zbtb40, Fbxl18, Arhgap6, Adam22, Jade2, Hrnr, Calcrl, Mfap2,
Arpp19, Tnfrsf19, Tmem9b, Otud3, Mrps25, CXORF57, Mthfsd, Hif1an, Nudcd1, Iyd, Pou4f1, Ppp6r2, Smad3, ZNF395, Spcs2, Amph, Dcc, Nsun4, Elavl3, Kctd16, Mall, Slc30a5, Rab11a, Zmynd11, Pkn2,
Pcdha6, C18ORF25, Srl, Entpd7, Tnfaip2, Cep170, KLLN, Lrch1, Nufip2, Tspan8, C2ORF54, Marchf5, Rapgef5, Pls3, Spef2, Ampd3, Hook3, Nr2c2, Rnf167, Ntrk2, Atp6v1c1, Sptb, Mpp4, Col25a1, Tial1,
Arih2, Mdn1, Lypd1, C7ORF49, Sanbr, Camk1g, Gabra4, Wdr81, Fancg, Kazn, Prkab2, Sfrp2, Pde10a, Zdhhc21, Dcaf7, Sbno1, Acvr1c, Pcdh10, Map2k4, Natd1, Timp2, Trps1, Tfap2b, Zmat1, Ggact,
Pcdhac2, Pi4k2b, Hnrnpdl, St13, Zdhhc3, Ercc4, Pnp, Dpy19l1, Fcsk, Sh3pxd2b, Mapk9, Gba1, Tmem181a, Cox16, Slc38a1, Rpp30, Tmx3, Eya3, Ncor2, Pcdha2, Arf3, Cep63, Dync1li1, Selenop, Wipi1,
Wipf3, Zc3h7b, Septin6, Aldob, Mvb12b, Nt5dc3, Pter, Scyl2, Slc6a2, Rgs6, S100a9, Tmem185b, Klf12, Tmem215, Nt5dc1, CASC10, Bloc1s5, Zscan12, Igsf6, Col15a1, Cachd1, Dnajb4, Itgav, Pappa, Pcdha9,
Irf6, Gins3, Kif3b, Trim36, Mtpn, Hspb7, Slc5a3, Vgf, Slc17a8, Dennd1b, Pmpcb, Efhd2, Rdh14, Ddx17, Ghr, Galnt13, Cry2, Six1, C7ORF73, Spaca3, Slc7a6, Mocs2, Rab8b, Capn5, Ppil6,
Pcdha12, Fam111a, Pcdha7, Ercc6l2, Oprk1, Uso1, Smc6, Eef2k, Wsb2, Ndfip2, Syt4, Ugt1a5, Maoa, Tmem117, Nek11, Elac2, Trim35, Adgrd1, Cox11, Fbn1, Mtx3, Col6a3, Suco, Prpf40a, Gapvd1,
Rbm5, Dynlt3, Lrrc55, Hoxa3, Pcdha3, Slc5a7, Plaa, Kctd2, Pcmt1, Pdk2, Klf3, Btla, Slc10a2, Axl, Ak4, Gpr6, Mmp16, Kctd12, Slc30a7, Aff3, Rab6a, Pax7, Bend2, Ankrd34b, Armc8,
Ect2l, Zbtb45, Tnrc6b, Pithd1, Sdc3, Parn, Inka2, Nemp2, Ears2, Gnpnat1, Foxo1, Akt3, Atp2b3, Lpl, Mtmr6, Gm39501, Shisa9, Snx21, Igf2bp1, Tph1, Aak1, Letm1, Gypa, Sfrp1, Crebbp,
Lyrm4, Adcy1, Twist1, Rnf150, Spata16, Cmtm6, Cdk16, Nucks1, Fnbp1l, Myef2, Slc7a8, C5ORF56, Ppargc1b, Npas3, Sel1l, Slc1a2, Zbtb22, Pak6, Trpv6, Efna3, Arl8a, Ppp2r5b, C9orf72, Chst3, Best1,
Npr3, Col6a6, Agps, Cfap263, Etv1, Baalc, Mbd2, Nr5a2, Acbd3, TMEM183B, Ash2l, Skil, Yrdc, Sidt1, C2ORF71, Ppargc1a, Tnni1, Gipc2, AW554918, Phyh, Zfp618, Ublcp1, Pcdha5, Pcsk6, Usp24,
Esrrg, C8ORF48, Adcyap1, Pcdhac1, Trim68, Wdtc1, Mlf2, Tom1, Katnal1, Negr1, Psen1, Tmem130, Map3k2, Xrra1, Pcmtd2, Khnyn, Tenm4, Lepr, Ccdc6, Eef2, Tpmt, Pdp2, Cert1, Strn3, Sepsecs,
Raly, Lpin1, Mbnl3, Them4, Foxp1, Pabpc1l2a, Zfp207, Uggt1, Ndrg1, Ccnd2, Themis, Rorc, Smg1, Ddx52, Degs2, Epha3, Pdcd11, Cyb5b, Cped1, Syt9, Fbxo3, Ccdc120, Zkscan2, C12ORF49, Palld,
Spred1, Etv5, Mrpl3, Epm2aip1, Hcn4, Rps6ka2, Hdac4, Cd28, Csmd2, Boll, Zfp276, Nceh1, Vps13a, Agpat4, Nlrp1a, Atad1, C8ORF34, Zfp507, Impg1, Gpr107, Chd5, ZNF292, Tnpo1, Tnks2, Cd5,
Prrx1
